# pancreatitis

Organism: Saccharomyces cerevisiae S288C
Source: Alliance of Genome Resources disease annotations
Evidence codes: IEA electronic annotation

A pancreas disease that is characterized by inflammation of the pancreas.

Associated genes (3):
- ECM14 (putative metallocarboxypeptidase): implicated via orthology, IEA based on Cpa1 (Mmu)
- HSC82 (Hsp90 family chaperone HSC82): marker via orthology, IEA based on Hsp90ab1 (Rno)
- HSP82 (Hsp90 family chaperone HSP82): marker via orthology, IEA based on Hsp90ab1 (Rno)

Further genes annotated to more specific terms (7):
- ABF2 (DNA-binding protein ABF2)
- BNA4 (kynurenine 3-monooxygenase)
- CAR1 (arginase)
- CYS4 (cystathionine beta-synthase CYS4)
- GSH2 (glutathione synthase)
- KAR2 (Hsp70 family ATPase KAR2)
- VPS30 (beclin 1)

Identifier: DOID:4989
Synonyms: pancreatitides
Parent terms: is a pancreas disease; is a Inflammation
Child terms with annotated genes: chronic pancreatitis (1); acute pancreatitis (6)
